Organism: Rattus norvegicus
Source: Rat Genome Database disease ontology annotations
Evidence codes: ISO sequence orthology

Genes annotated directly (1):
- H19 (H19 imprinted maternally expressed transcript): ISO PMID:33541284

Disease: small artery occlusion
This is blockage of blood flow through a small artery, particularly in the brain.
Identifier: DOID:9007434
Parent terms: is a brain small vessel disease; is a Arterial Occlusive Diseases
